Set: response to metal ion (GO:0010038)
Species: Saccharomyces cerevisiae
Database: YeastEnrichr library GO Biological Process 2018
Set type: genes annotated to a Gene Ontology biological process

Genes (16):
AHP1, CUP1-1, CUP1-2, CUP2, FET3, GET3, GSH1, IRA2, MET30, MET4, PRX1, URE2, VMR1, YAP1, YCF1, YCR102C
